SLC7A2
Homo sapiens, miEAA, NPInter mature

microRNAs (40):
hsa-miR-20a-3p hsa-miR-615-3p hsa-miR-30c-2-3p hsa-miR-124-3p hsa-miR-1537-3p hsa-miR-642a-5p hsa-miR-1976 hsa-miR-335-3p hsa-miR-599 hsa-miR-520h hsa-miR-4276 hsa-miR-624-3p hsa-miR-545-3p hsa-miR-4288 hsa-miR-3148 hsa-miR-6835-3p hsa-miR-379-3p hsa-miR-411-3p hsa-miR-586 hsa-miR-130b-3p hsa-miR-527 hsa-miR-649 hsa-miR-376a-3p hsa-miR-675-3p hsa-miR-4267
hsa-miR-632 hsa-miR-495-3p hsa-miR-2053 hsa-miR-518a-3p hsa-miR-888-3p hsa-miR-29b-2-5p hsa-miR-376b-3p hsa-miR-3129-5p hsa-miR-198 hsa-miR-520g-3p hsa-miR-22-3p hsa-miR-4255 hsa-miR-138-2-3p hsa-miR-499a-3p hsa-miR-96-3p
